Organism: Bradyrhizobium diazoefficiens USDA 110
Source: iModulonDB, dataset modulome
Method: independent component analysis of an RNA expression compendium
Expression variance explained: 0.45%

Member genes:
- bll7580
- bll5036
- bsl4460
- blr7722
- bsr5798
- bll2326
- blr7520
- bsr8213
- blr5569
- blr8000
- blr5470
- blr3560
- bll6535
- bll0388
- blr5841
- blr0842
- blr3174
- blr0624
- bsr4406
- bll6615
- bsr0662
- bll0561
- bsr7384

iModulon: Signal_transduction iModulon
Regulator: Signal_transduction
Function: Signal transduction mechanisms
Category: Signal transduction
